Set: PMC9313491-ADVS-9-2201436-s004.xlsx-HUVECs-Supplementary Table 4 Genes Up-Regulated In HUVECs Under Tri-Culture Conditions Relative To Mono-Culture
Species: Homo sapiens
Database: Enrichr library Rummagene signatures
Study: PMC9313491
Set type: gene sets mined from supplementary tables of open-access papers
Resource: https://rummagene.com/

Labelled up (81):
- GFAP (glial fibrillary acidic protein)
- FOSB (FosB proto-oncogene, AP-1 transcription factor subunit)
- MEIS3 (Meis homeobox 3)
- CSPG5 (chondroitin sulfate proteoglycan 5)
- CTNND2 (catenin delta 2)
- IFRD1 (interferon related developmental regulator 1)
- MT3 (metallothionein 3)
- KIF5C (kinesin family member 5C)
- MT2A (metallothionein 2A)
- SNURF (SNRPN upstream open reading frame)
- BEX1 (brain expressed X-linked 1)
- TOX3 (TOX high mobility group box family member 3)
- MEIS3P2 (Meis homeobox 3 pseudogene 2)
- S100A8 (S100 calcium binding protein A8)
- TRIM9 (tripartite motif containing 9)
- KCND3 (potassium voltage-gated channel subfamily D member 3)
- CDO1 (cysteine dioxygenase type 1)
- BEX2 (brain expressed X-linked 2)
- NKAIN3 (sodium/potassium transporting ATPase interacting 3)
- BEND5 (BEN domain containing 5)
- MT1X (metallothionein 1X)
- MEIS3P1 (Meis homeobox 3 pseudogene 1)
- TNRC6A (trinucleotide repeat containing adaptor 6A)
- POGZ (pogo transposable element derived with ZNF domain)
- LYNX1-SLURP2 (LYNX1-SLURP2 readthrough)
- C1QL1 (complement C1q like 1)
- JAKMIP2 (janus kinase and microtubule interacting protein 2)
- BOLA2B (bolA family member 2B)
- CRMP1 (collapsin response mediator protein 1)
- DDR1 (discoidin domain receptor tyrosine kinase 1)
- NOTCH3 (notch receptor 3)
- TNRC6B (trinucleotide repeat containing adaptor 6B)
- RGMA (repulsive guidance molecule BMP co-receptor a)
- SCRG1 (stimulator of chondrogenesis 1)
- SALL1 (spalt like transcription factor 1)
- SBK1 (SH3 domain binding kinase 1)
- EMSY (EMSY transcriptional repressor, BRCA2 interacting)
- CETN2 (centrin 2)
- PLP1 (proteolipid protein 1)
- COL20A1 (collagen type XX alpha 1 chain)
- GPRC5B (G protein-coupled receptor class C group 5 member B)
- BOLA2 (bolA family member 2)
- ROBO2 (roundabout guidance receptor 2)
- POU3F2 (POU class 3 homeobox 2)
- NEK10 (NIMA related kinase 10)
- ARNT2 (aryl hydrocarbon receptor nuclear translocator 2)
- HLX (H2.0 like homeobox)
- SAA2 (serum amyloid A2)
- NR4A2 (nuclear receptor subfamily 4 group A member 2)
- CCNL1 (cyclin L1)
- AREG (amphiregulin)
- DCX (doublecortin)
- FIBIN (fin bud initiation factor homolog)
- COL6A2 (collagen type VI alpha 2 chain)
- HES5 (hes family bHLH transcription factor 5)
- LIMCH1 (LIM and calponin homology domains 1)
- NKX2-2 (NK2 homeobox 2)
- IGFBP5 (insulin like growth factor binding protein 5)
- LRRN3 (leucine rich repeat neuronal 3)
- LYNX1 (Ly6/neurotoxin 1)
- GAB1 (GRB2 associated binding protein 1)
- HEY1 (hes related family bHLH transcription factor with YRPW motif 1)
- BBOX1 (gamma-butyrobetaine hydroxylase 1)
- ATP1B2 (ATPase Na+/K+ transporting subunit beta 2)
- FAM133A (family with sequence similarity 133 member A)
- NOTCH1 (notch receptor 1)
- NCAM1 (neural cell adhesion molecule 1)
- ARID1A (AT-rich interaction domain 1A)
- A2M (alpha-2-macroglobulin)
- ZNF609 (zinc finger protein 609)
- CRYAB (crystallin alpha B)
- COL9A3 (collagen type IX alpha 3 chain)
- PCDHB5 (protocadherin beta 5)
- SAA1 (serum amyloid A1)
- APOLD1 (apolipoprotein L domain containing 1)
- FAM133B (family with sequence similarity 133 member B)
- IGDCC3 (immunoglobulin superfamily DCC subclass member 3)
- CXXC4 (CXXC finger protein 4)
- TUBB2B (tubulin beta 2B class IIb)
- S100A9 (S100 calcium binding protein A9)
- SELENOP (selenoprotein P)
